microRNA set: embryonic heart tube development (GO:0035050)
Species: Rattus norvegicus
Database: miEAA, GO Annotations indirect mature

microRNAs (2):
- rno-miR-200a-3p
- rno-miR-1-3p
